Organism: Gallus gallus
Source: miRDB v6.0
Method: targets predicted by MirTarget, scored from 50 to 100; a score above 80 is most likely real

Predicted targets, score 80 to 90 (61):
- TXNRD2 (thioredoxin reductase 2)
- EIF3J (eukaryotic translation initiation factor 3 subunit J)
- YTHDF1 (YTH N6-methyladenosine RNA binding protein 1)
- POLD3 (DNA polymerase delta 3, accessory subunit)
- MARCHF4 (membrane associated ring-CH-type finger 4)
- ANKRD6 (ankyrin repeat domain 6)
- TRPV6 (transient receptor potential cation channel, subfamily V, member 6)
- PSD3 (pleckstrin and Sec7 domain containing 3)
- RAB30 (RAB30, member RAS oncogene family)
- CFAP57 (cilia and flagella associated protein 57)
- SEPTIN11 (septin 11)
- FAM60A (family with sequence similarity 60 member A)
- TRIM67 (tripartite motif containing 67)
- NXPE3 (neurexophilin and PC-esterase domain family member 3)
- USP6NL (USP6 N-terminal like)
- SLC23A2 (solute carrier family 23 member 2)
- RAB23 (RAB23, member RAS oncogene family)
- ARL6 (ADP ribosylation factor like GTPase 6)
- OTUD6A (OTU deubiquitinase 6A)
- ANGEL1 (angel homolog 1)
- PFKFB4 (6-phosphofructo-2-kinase/fructose-2,6-biphosphatase 4)
- TMED3 (transmembrane p24 trafficking protein 3)
- KDM4A (lysine demethylase 4A)
- NUP153 (nucleoporin 153)
- SFXN1 (sideroflexin 1)
- TAB2 (TGF-beta activated kinase 1/MAP3K7 binding protein 2)
- PTPN14 (protein tyrosine phosphatase non-receptor type 14)
- CPSF3 (cleavage and polyadenylation specific factor 3)
- KCND2 (potassium voltage-gated channel subfamily D member 2)
- TGDS (TDP-glucose 4,6-dehydratase)
- KLHL15 (kelch like protein 15)
- RCOR1 (REST corepressor 1)
- CALCR (calcitonin receptor)
- ZFYVE1 (zinc finger FYVE-type containing 1)
- DEGS1 (delta 4-desaturase, sphingolipid 1)
- C1QTNF2 (C1q and TNF related 2)
- ALDH6A1 (aldehyde dehydrogenase 6 family member A1)
- SERBP1 (SERPINE1 mRNA binding protein 1)
- MAPK12 (mitogen-activated protein kinase 12)
- ASIC1 (acid sensing ion channel subunit 1)
- GLCCI1 (glucocorticoid induced 1)
- FOXJ2 (forkhead box J2)
- PLXDC1 (plexin domain containing 1)
- MTG2 (mitochondrial ribosome associated GTPase 2)
- ZFAND6 (zinc finger AN1-type containing 6)
- MTMR12 (myotubularin related protein 12)
- LOC101751545 (cyclin-dependent kinase inhibitor 1-like)
- RGS6 (regulator of G protein signaling 6)
- BTBD1 (BTB domain containing 1)
- NAPG (NSF attachment protein gamma)
- CLOCK (clock circadian regulator)
- DPP10 (dipeptidyl peptidase like 10)
- SCPEP1 (serine carboxypeptidase 1)
- CLCN4 (chloride voltage-gated channel 4)
- VDR (vitamin D (1,25- dihydroxyvitamin D3) receptor)
- NAA25 (N(alpha)-acetyltransferase 25, NatB auxiliary subunit)
- XBP1 (X-box binding protein 1)
- TRMT61A (tRNA methyltransferase 61A)
- KCNA10 (potassium voltage-gated channel subfamily A member 10)
- PIP5K1B (phosphatidylinositol-4-phosphate 5-kinase type 1 beta)
- SLC1A7 (solute carrier family 1 member 7)

Predicted targets, score 90 to 100 (18):
RAP2A, CAMK1D, CNTNAP4, GPR6, CDIN1, ITGB3BP, TMC1, HLF, SYP, HTR4, ZC3H12B, OAT, LCOR, SORBS2, CD200R1B, FIGN, CAPZA1, JAKMIP2

Transcript models since retired from RefSeq, score 80 or more (61):
- XM_004935601
- XM_004935980
- XM_004935981
- XM_004935987
- XM_004938143
- XM_004947184
- XM_015272602
- XM_015272603
- XM_015274715
- XM_015275265
- XM_015275266
- XM_015278660
- XM_015280274
- XM_015280276
- XM_015280277
- XM_015280279
- XM_015280285
- XM_015280286
- XM_015280293
- XM_015280667
- XM_015284275
- XM_015284699
- XM_015284829
- XM_015285570
- XM_015285571
- XM_015285572
- XM_015285573
- XM_015285574
- XM_015285575
- XM_015285576
- XM_015285577
- XM_015285578
- XM_015285579
- XM_015285580
- XM_015285581
- XM_015285582
- XM_015285583
- XM_015285584
- XM_015285585
- XM_015285587
- XM_015285588
- XM_015285589
- XM_015285591
- XM_015285595
- XM_015285597
- XM_015285598
- XM_015285599
- XM_015287395
- XM_015287881
- XM_015290832
- XM_015292876
- XM_015294047
- XM_015294799
- XM_015296594
- XM_015296595
- XM_015296773
- XM_015297239
- XM_015298312
- XM_015299194
- XM_417347
- XM_424597

microRNA: gga-miR-1766
